Organism: Arabidopsis thaliana
Source: Gene Ontology annotations
Aspect: molecular function
Evidence codes: EXP inferred from experiment; HDA high-throughput direct assay; IBA biological aspect of ancestor; IDA direct assay; IEA electronic annotation; IPI physical interaction; ISS sequence or structural similarity

Genes annotated directly (137):
- ARFA1F (ADP-ribosylation factor A1F): enables, HDA PMID:16526091
- NFU5 (NFU domain protein 5): enables, HDA PMID:20018591
- THFS (10-formyltetrahydrofolate synthetase): enables, HDA PMID:16526091
- CYTC-2 (cytochrome c-2): enables, HDA PMID:20018591
- GSTF7 (glutathione S-transferase 7): enables, HDA PMID:16526091
- AT2G20420 (ATP citrate lyase (ACL) family protein): enables, HDA PMID:20018591
- ALAAT2 (alanine aminotransferase 2): enables, HDA PMID:20018591
- ADK1: enables, HDA PMID:16526091; HDA PMID:20018591
- ACO1: enables, HDA PMID:20018591
- FBA8 (Aldolase superfamily protein): enables, HDA PMID:20018591
- AT5G23250 (Succinyl-CoA ligase, alpha subunit): enables, HDA PMID:20018591
- GR (glutathione reductase): enables, HDA PMID:20018591
- AT4G12340: enables, HDA PMID:20018591
- FBA6 (Aldolase superfamily protein): enables, HDA PMID:20018591
- CAD1: enables, IDA PMID:7770517
- AT3G23940 (dehydratase family): enables, HDA PMID:20018591
- RFNR1 (root FNR 1): enables, HDA PMID:20018591
- PUR5 (phosphoribosylformylglycinamidine cyclo-ligase, chloroplast / phosphoribosyl-aminoimidazole synthetase / AIR synthase (PUR5)): enables, HDA PMID:20018591
- GLN1.3 (glutamine synthetase 1.3): enables, HDA PMID:16526091
- GAPC1 (glyceraldehyde-3-phosphate dehydrogenase C subunit 1): enables, HDA PMID:20018591
- HSP60 (heat shock protein 60): enables, HDA PMID:20018591
- AT5G49555 (FAD/NAD(P)-binding oxidoreductase family protein): enables, HDA PMID:20018591
- CYTC-1 (CYTOCHROME C-1): enables, HDA PMID:20018591
- EMB1241 (Co-chaperone GrpE family protein): enables, HDA PMID:20018591
- AAC2 (ADP/ATP carrier 2): enables, HDA PMID:20018591
- AT3G13930 (Dihydrolipoamide acetyltransferase, long form protein): enables, HDA PMID:20018591
- PLS (polari): enables, IDA PMID:40574333
- MT1A (metallothionein 1A): enables, IDA PMID:9112777
- mMDH1 (Lactate/malate dehydrogenase family protein): enables, HDA PMID:20018591
- GSTF9 (glutathione S-transferase PHI 9): enables, HDA PMID:16526091; HDA PMID:20018591
- AT4G15940 (Fumarylacetoacetate (FAA) hydrolase family): enables, HDA PMID:20018591; IDA PMID:20018591
- AR192 (Co-chaperone GrpE family protein): enables, HDA PMID:20018591
- PAA1: enables, IBA
- LOS2 (Enolase): enables, HDA PMID:16526091
- CYSC1 (cysteine synthase C1): enables, HDA PMID:20018591
- SAM-2 (S-adenosylmethionine synthetase 2): enables, HDA PMID:16526091
- AGD2: enables, HDA PMID:20018591
- AT2G27730: enables, HDA PMID:20018591
- MT2B (metallothionein 2B): enables, IDA PMID:9112777
- GSTF10 (glutathione S-transferase PHI 10): enables, HDA PMID:16526091; HDA PMID:20018591
- LEA4-5 (Late Embryogenesis Abundant 4-5): enables, EXP (has input ChEBI:29036) PMID:29892507; IPI with ChEBI:29036 PMID:29892507
- COR47 (cold-regulated 47): enables, IDA PMID:11049741
- ACO2: enables, HDA PMID:20018591; HDA PMID:16526091
- LOS1 (Ribosomal protein S5/Elongation factor G/III/V family protein): enables, HDA PMID:16526091
- CUTA (Nitrogen regulatory PII-like, alpha/beta): enables, IDA PMID:12795705; IBA
- HCC1 (electron transport SCO1/SenC family protein): enables, IDA PMID:21041373
- JAL34 (Mannose-binding lectin superfamily protein): enables, HDA PMID:16526091
- WIN1 (HOPW1-1-interacting 1): enables, HDA PMID:20018591
- GSR2 (uncharacterized protein): enables, HDA PMID:16526091
- mtLPD2 (lipoamide dehydrogenase 2): enables, HDA PMID:20018591
- PCAP1 (plasma-membrane associated cation-binding protein 1): enables, IDA PMID:18664522
- AT5G08670 (ATP synthase alpha/beta family protein): enables, HDA PMID:20018591
- AT1G07750 (RmlC-like cupins superfamily protein): enables, HDA PMID:20018591
- SIR (sulfite reductase): enables, HDA PMID:20018591
- AT2G19940 (Putative N-acetyl-gamma-glutamyl-phosphate reductase): enables, HDA PMID:20018591
- MLP329 (MLP-like protein 329): enables, HDA PMID:16526091
- AT2G37660 (NAD(P)-binding Rossmann-fold superfamily protein): enables, HDA PMID:20018591
- ATMS1 (Cobalamin-independent synthase family protein): enables, HDA PMID:16526091
- AT2G04400 (Aldolase-type TIM barrel family protein): enables, HDA PMID:20018591
- FSD1 (Fe superoxide dismutase 1): enables, HDA PMID:16526091
- AT5G20080 (FAD/NAD(P)-binding oxidoreductase): enables, HDA PMID:20018591
- PYK10 (Glycosyl hydrolase superfamily protein): enables, HDA PMID:16526091
- AT3G53770 (late embryogenesis abundant 3 (LEA3) family protein): enables, IPI with ChEBI:29036 PMID:33474748
- ACT8 (actin 8): enables, HDA PMID:16526091
- AT1G15140 (FAD/NAD(P)-binding oxidoreductase): enables, HDA PMID:20018591
- MT3 (metallothionein 3): enables, IDA PMID:9112777; IEA; IBA
- AT1G24360 (NAD(P)-binding Rossmann-fold superfamily protein): enables, HDA PMID:20018591
- DHAR1 (dehydroascorbate reductase): enables, HDA PMID:16526091
- GR-RBP2 (glycine-rich RNA-binding protein 2): enables, HDA PMID:20018591
- GR-RBP5 (glycine-rich RNA-binding protein 5): enables, HDA PMID:20018591
- AT3G09200 (Ribosomal protein L10 family protein): enables, HDA PMID:20018591
- GAPCP-1 (glyceraldehyde-3-phosphate dehydrogenase of plastid 1): enables, HDA PMID:20018591
- ERD10 (Dehydrin family protein): enables, IDA PMID:11049741
- MGE1 (Co-chaperone GrpE family protein): enables, HDA PMID:20018591
- GAPC2 (glyceraldehyde-3-phosphate dehydrogenase C2): enables, HDA PMID:20018591
- GDH1 (glutamate dehydrogenase 1): enables, HDA PMID:20018591
- AT4G05400: enables, HDA PMID:20018591
- MGP1 (MALE GAMETOPHYTE DEFECTIVE 1): enables, HDA PMID:20018591
- HOG1 (S-adenosyl-L-homocysteine hydrolase): enables, HDA PMID:16526091
- HSP60-2 (heat shock protein 60-2): enables, HDA PMID:20018591
- PAA2: enables, IBA
- AAC1 (ADP/ATP carrier 1): enables, HDA PMID:20018591
- PBP1: enables, HDA PMID:16526091
- AT5G08680 (ATP synthase alpha/beta family protein): enables, HDA PMID:16526091
- mtLPD1 (mitochondrial lipoamide dehydrogenase 1): enables, HDA PMID:20018591
- GR-RBP3 (glycine-rich RNA-binding protein 3): enables, HDA PMID:20018591
- AT5G50370 (Adenylate kinase family protein): enables, HDA PMID:20018591
- SDR4 (NAD(P)-binding Rossmann-fold superfamily protein): enables, HDA PMID:16526091
- ADK2 (adenosine kinase 2): enables, HDA PMID:16526091
- GDH2 (glutamate dehydrogenase 2): enables, HDA PMID:20018591
- CP12-1 (CP12 domain-containing protein 1): enables, ISS
- ANNAT1 (annexin 1): enables, HDA PMID:16526091
- TT10 (Laccase/Diphenol oxidase family protein): enables, IEA; ISS PMID:16243908
- AT1G57720 (Translation elongation factor EF1B, gamma chain): enables, HDA PMID:16526091
- AT3G45740 (hydrolase family protein / HAD-superfamily protein): enables, HDA PMID:20018591
- RAB18: enables, IDA PMID:11049741
- mMDH2 (Lactate/malate dehydrogenase family protein): enables, HDA PMID:20018591
- COX6B (cytochrome C oxidase 6B): enables, HDA PMID:20018591
- MOD1 (NAD(P)-binding Rossmann-fold superfamily protein): enables, HDA PMID:20018591
- AT5G08300 (Succinyl-CoA ligase, alpha subunit): enables, HDA PMID:20018591
- MAT3 (methionine adenosyltransferase 3): enables, HDA PMID:16526091
- LTI30 (dehydrin family protein): enables, IDA PMID:11049741
- RBCS1A (ribulose bisphosphate carboxylase small chain 1A): enables, HDA PMID:16526091
- ASP2 (aspartate aminotransferase 2): enables, HDA PMID:20018591
- CP12-3 (CP12 domain-containing protein 3): enables, ISS
- ALDH6B2 (aldehyde dehydrogenase 6B2): enables, HDA PMID:20018591
- CP12-2 (CP12 domain-containing protein 2): enables, ISS
- AT4G32610: enables, HDA PMID:20018591
- ETFALPHA (electron transfer flavoprotein alpha): enables, HDA PMID:20018591
- ALDH5F1 (aldehyde dehydrogenase 5F1): enables, HDA PMID:20018591
- AT4G23670 (Polyketide cyclase/dehydrase and lipid transport superfamily protein): enables, HDA PMID:16526091
- CPN20 (chaperonin 20): enables, HDA PMID:20018591
- cICDH (cytosolic NADP+-dependent isocitrate dehydrogenase): enables, HDA PMID:16526091
- MSD1 (manganese superoxide dismutase 1): enables, HDA PMID:20018591
- MT2A (metallothionein 2A): enables, IDA PMID:9112777
- AT3G16700 (Fumarylacetoacetate (FAA) hydrolase family): enables, HDA PMID:20018591
- TPI (triosephosphate isomerase): enables, HDA PMID:20018591
- MLP328 (MLP-like protein 328): enables, HDA PMID:16526091
- ACO3 (aconitase 3): enables, HDA PMID:20018591
- GSR 1 (uncharacterized protein): enables, HDA PMID:16526091
- CPN10 (chaperonin 10): enables, HDA PMID:20018591
- MT1C (metallothionein 1C): enables, ISS PMID:7565594
- JAL31 (jacalin-related lectin 31): enables, HDA PMID:16526091
- AT3G58610 (ketol-acid reductoisomerase): enables, HDA PMID:20018591
- TIM13 (translocase of the inner mitochondrial membrane 13): enables, HDA PMID:20018591
- ASP1 (aspartate aminotransferase 1): enables, HDA PMID:20018591
- RFNR2 (root FNR 2): enables, HDA PMID:20018591
- AT3G45770 (Polyketide synthase, enoylreductase family protein): enables, HDA PMID:20018591
- AT1G54410 (dehydrin family protein): enables, IDA
- FP6 (farnesylated protein 6): enables, IDA PMID:18823312
- GSTF6 (glutathione S-transferase 6): enables, HDA PMID:16526091
- RRF (ribosome recycling factor, chloroplast precursor): enables, HDA PMID:20018591
- AT1G36390 (Co-chaperone GrpE family protein): enables, HDA PMID:20018591
- ATPQ (ATP synthase D chain): enables, HDA PMID:20018591
- atp1 (ATPase subunit 1): enables, HDA PMID:20018591
- AT5G08690 (ATP synthase alpha/beta family protein): enables, HDA PMID:16526091
- AT2G36950 (Heavy metal transport/detoxification superfamily protein): enables, HDA PMID:20018591

Genes annotated directly: enables, IEA (59):
LAC7 LAC10 AT5G21100 LAC8 LAC6 AT1G22480 sks8 AT4G39830 AT1G53030 LAC11 LAC16 LAC1 SKS2 SKU5 PETE1 sks14 AT4G12280 AT5G07475 SKS6 sks18 AT3G17675 AT3G60270 SKS1 AT4G12290 LAC5
AT5G21105 LAC2 LAC14 LPR1 COX17 LAC17 sks5 LPR2 LAC12 IRX12 LAC3 sks3 AT2G26720 cox2 sks17 sks10 sks13 DRT112 AT2G15780 AT1G72230 AT2G31050 AT1G02410 AT1G31490 LAC13 sks15
sks16 sks4 sks7 sks9 AT5G26330 sks11 AT5G01050 sks12 AT3G27200

Genes annotated directly: enables, IEA; IBA (14):
AO1, At1g31672, AT1G31690, AT1G31710, AT2G42490, AT3G43670, AT4G12270, CCS, CSD1, CSD2, CSD3, CuAO1, HMA5, RAN1

GO term: copper ion binding
Binding to a copper (Cu) ion.
Identifier: GO:0005507
Synonyms: copper binding
Parent terms: is a transition metal ion binding
